mesodermal-endodermal cell signaling (GO:0003131)
Homo sapiens, miEAA, GO Annotations indirect mature

microRNAs (125):
- hsa-let-7a-2-3p
- hsa-let-7a-5p
- hsa-let-7b-5p
- hsa-let-7c-3p
- hsa-let-7c-5p
- hsa-let-7d-5p
- hsa-let-7e-5p
- hsa-let-7f-5p
- hsa-let-7g-3p
- hsa-let-7g-5p
- hsa-let-7i-5p
- hsa-miR-106a-5p
- hsa-miR-107
- hsa-miR-10a-3p
- hsa-miR-1244
- hsa-miR-1245b-3p
- hsa-miR-1252-3p
- hsa-miR-125b-5p
- hsa-miR-1296-3p
- hsa-miR-1297
- hsa-miR-1304-5p
- hsa-miR-142-3p
- hsa-miR-145-5p
- hsa-miR-154-5p
- hsa-miR-15a-5p
- hsa-miR-16-1-3p
- hsa-miR-16-5p
- hsa-miR-17-3p
- hsa-miR-181a-5p
- hsa-miR-181b-5p
- hsa-miR-181c-5p
- hsa-miR-181d-5p
- hsa-miR-185-5p
- hsa-miR-194-5p
- hsa-miR-196a-5p
- hsa-miR-196b-5p
- hsa-miR-19a-5p
- hsa-miR-19b-1-5p
- hsa-miR-19b-2-5p
- hsa-miR-202-3p
- hsa-miR-204-5p
- hsa-miR-2052
- hsa-miR-219a-5p
- hsa-miR-222-5p
- hsa-miR-23b-3p
- hsa-miR-25-3p
- hsa-miR-26a-5p
- hsa-miR-29b-3p
- hsa-miR-30a-3p
- hsa-miR-30d-3p
- hsa-miR-30e-3p
- hsa-miR-3143
- hsa-miR-3191-5p
- hsa-miR-3199
- hsa-miR-32-5p
- hsa-miR-326
- hsa-miR-330-5p
- hsa-miR-335-3p
- hsa-miR-33a-5p
- hsa-miR-33b-3p
- hsa-miR-33b-5p
- hsa-miR-34a-5p
- hsa-miR-3529-3p
- hsa-miR-363-3p
- hsa-miR-365a-5p
- hsa-miR-365b-5p
- hsa-miR-3662
- hsa-miR-367-3p
- hsa-miR-3688-3p
- hsa-miR-370-3p
- hsa-miR-3978
- hsa-miR-4257
- hsa-miR-4261
- hsa-miR-4262
- hsa-miR-4418
- hsa-miR-4445-5p
- hsa-miR-4450
- hsa-miR-4458
- hsa-miR-4500
- hsa-miR-4720-3p
- hsa-miR-4727-3p
- hsa-miR-4738-3p
- hsa-miR-4775
- hsa-miR-4782-3p
- hsa-miR-4796-3p
- hsa-miR-4804-3p
- hsa-miR-485-5p
- hsa-miR-490-3p
- hsa-miR-490-5p
- hsa-miR-491-5p
- hsa-miR-493-5p
- hsa-miR-495-3p
- hsa-miR-5003-3p
- hsa-miR-506-5p
- hsa-miR-508-3p
- hsa-miR-509-3-5p
- hsa-miR-509-5p
- hsa-miR-518c-5p
- hsa-miR-543
- hsa-miR-548ah-3p
- hsa-miR-548am-3p
- hsa-miR-548ar-3p
- hsa-miR-548o-3p
- hsa-miR-5681b
- hsa-miR-591
- hsa-miR-627-3p
- hsa-miR-629-3p
- hsa-miR-633
- hsa-miR-648
- hsa-miR-6502-3p
- hsa-miR-6760-5p
- hsa-miR-6764-3p
- hsa-miR-6766-3p
- hsa-miR-6824-3p
- hsa-miR-6830-3p
- hsa-miR-6847-5p
- hsa-miR-6857-5p
- hsa-miR-6869-5p
- hsa-miR-6878-5p
- hsa-miR-760
- hsa-miR-8052
- hsa-miR-892c-5p
- hsa-miR-92a-3p
- hsa-miR-92b-3p
- hsa-miR-98-5p
